Gene list: 18722011-SuppTable2q
Species: Homo sapiens
Database: Harmonizome dataset GeneSigDB Published Gene Signatures
Study: PMID:18722011
Link: http://genesigdb.org/genesigdb/signaturedetail.jsp?signatureId=18722011-SuppTable2q
Set type: PubMedID
Association: gene-PubMedID associations by PubMedID of publication reporting gene signature
Measurement: association by data aggregation

Genes (30):
- ANKHD1-EIF4EBP3 (ANKHD1-EIF4EBP3 readthrough)
- TTLL12 (tubulin tyrosine ligase like 12)
- FNBP1 (formin binding protein 1)
- PUS7 (pseudouridine synthase 7)
- DNPEP (aspartyl aminopeptidase)
- BACE2 (beta-secretase 2)
- SCLY (selenocysteine lyase)
- TMPRSS11D (transmembrane serine protease 11D)
- PRSS8 (serine protease 8)
- ADAMTS12 (ADAM metallopeptidase with thrombospondin type 1 motif 12)
- RPS25 (ribosomal protein S25)
- LOX (lysyl oxidase)
- POP1 (POP1 ribonuclease P/MRP subunit)
- SNORA64 (small nucleolar RNA, H/ACA box 64)
- RPL24 (ribosomal protein L24)
- CPA4 (carboxypeptidase A4)
- EEF1G (eukaryotic translation elongation factor 1 gamma)
- RPP40 (ribonuclease P/MRP subunit p40)
- HTRA2 (HtrA serine peptidase 2)
- TUBA3C (tubulin alpha 3c)
- WAS (WASP actin nucleation promoting factor)
- TOMM34 (translocase of outer mitochondrial membrane 34)
- RPS10P2 (ribosomal protein S10 pseudogene 2)
- RPL36AL (ribosomal protein L36a like)
- SNORD38A (small nucleolar RNA, C/D box 38A)
- SLC7A8 (solute carrier family 7 member 8)
- RPL26P30 (ribosomal protein L26 pseudogene 30)
- AIMP1 (aminoacyl tRNA synthetase complex interacting multifunctional protein 1)
- SNORA7A (small nucleolar RNA, H/ACA box 7A)
- ICMT (isoprenylcysteine carboxyl methyltransferase)
